Organism: Xenopus laevis
Source: Alliance of Genome Resources disease annotations
Evidence codes: IEA electronic annotation

Associated genes (12):
- slc2a1.L (solute carrier family 2 (facilitated glucose transporter), member 1 L homeolog): marker via orthology, IEA based on SLC2A1 (Hsa)
- vegfa.S (vascular endothelial growth factor A S homeolog): marker via orthology, IEA based on VEGFA (Hsa)
- antxr1.S (ANTXR cell adhesion molecule 1 S homeolog): implicated via orthology, IEA based on ANTXR1 (Hsa)
- ccn1.L (cellular communication network factor 1 L homeolog): marker via orthology, IEA based on CCN1 (Hsa)
- vegfa.L (vascular endothelial growth factor A L homeolog): marker via orthology, IEA based on VEGFA (Hsa)
- ccn1.S (cellular communication network factor 1 S homeolog): marker via orthology, IEA based on CCN1 (Hsa)
- flt4.S (fms related tyrosine kinase 4 S homeolog): implicated via orthology, IEA based on FLT4 (Hsa)
- slc2a1.S (solute carrier family 2 (facilitated glucose transporter), member 1 S homeolog): marker via orthology, IEA based on SLC2A1 (Hsa)
- kdr.L (kinase insert domain receptor L homeolog): implicated via orthology, IEA based on KDR (Hsa)
- flt4.L (fms related tyrosine kinase 4 L homeolog): implicated via orthology, IEA based on FLT4 (Hsa)
- antxr1.L (ANTXR cell adhesion molecule 1 L homeolog): implicated via orthology, IEA based on ANTXR1 (Hsa)
- kdr.S (kinase insert domain receptor S homeolog): implicated via orthology, IEA based on KDR (Hsa)

Further genes annotated to more specific terms (19):
- vhl.L (von Hippel-Lindau tumor suppressor L homeolog)
- dll4.L (delta-like 4 L homeolog)
- vhl.S (von Hippel-Lindau tumor suppressor S homeolog)
- eif2ak4.L (eukaryotic translation initiation factor 2 alpha kinase 4 L homeolog)
- cxcr4.L (C-X-C motif chemokine receptor 4 L homeolog)
- epas1.L (endothelial PAS domain protein 1 L homeolog)
- hif1a.L (hypoxia inducible factor 1 subunit alpha L homeolog)
- slc18a1.S (solute carrier family 18 member A1 S homeolog)
- notch4.S (notch 4 S homeolog)
- hey1.L (hes related family bHLH transcription factor with YRPW motif 1 L homeolog)
- dll4.S (delta-like 4 S homeolog)
- ccnd1.L (cyclin D1 L homeolog)
- cxcr4.S (C-X-C motif chemokine receptor 4 S homeolog)
- hif1a.S (hypoxia inducible factor 1 subunit alpha S homeolog)
- epas1.S (endothelial PAS domain protein 1 S homeolog)
- mmp3.L (matrix metallopeptidase 3 L homeolog)
- slc18a1.L (solute carrier family 18 member A1 L homeolog)
- ccnd1.S (cyclin D1 S homeolog)
- hey1.S (hes related family bHLH transcription factor with YRPW motif 1 S homeolog)

Disease: capillary hemangioma
A hemangioma that is characterized by the presence of capillary-sized vascular channels without prominent epithelioid endothelial cells.
Identifier: DOID:2725
Synonyms: capillary haemangioma; capillary hemangiomas; cellular hemangioma of infancy; congenital vascular hamartoma; congenital vascular naevus; infantile hemangioma
Parent terms: is a bone benign neoplasm; is a capillary disease; is a hemangioma; is a orbital disease
Child terms with annotated genes: pulmonary venoocclusive disease 2 (1); hemangioblastoma (18)
